Phenotype: Elevated urinary succinylaminoimidazole carboxamide riboside level
Species: Homo sapiens
Database: Human Phenotype Ontology gene annotations
Description: Presence of succinylaminoimidazole carboxamide riboside (SAICAr). SAICAr is a toxic intermediate metabolite of purine synthesis.
Identifier: HP:6000390
Parent terms: is a Abnormal urinary purine level

Genes with this phenotype in their diseases (1):
- ADSL (adenylosuccinate lyase): adenylosuccinate lyase deficiency (OMIM:103050, 16/16)
